Organism: Homo sapiens
Source: miEAA, miRPathDB GO Molecular function mature

microRNAs (13):
hsa-miR-100-5p, hsa-miR-1180-3p, hsa-miR-1260b, hsa-miR-16-5p, hsa-miR-186-5p, hsa-miR-31-5p, hsa-miR-324-3p, hsa-miR-423-3p, hsa-miR-4477a, hsa-miR-615-3p, hsa-miR-652-3p, hsa-miR-744-5p, hsa-miR-92a-3p

microRNA set: structural constituent of ribosome
